# P05731 GABA B receptor II signaling

Organism: Mus musculus
Source: miEAA, miRWalk Pathways mature

microRNAs (24):
mmu-miR-223-3p, mmu-miR-181a-5p, mmu-miR-136-5p, mmu-miR-142a-3p, mmu-miR-297a-5p, mmu-miR-149-5p, mmu-miR-30e-5p, mmu-miR-17-5p, mmu-miR-340-5p, mmu-miR-134-5p, mmu-miR-9-5p, mmu-miR-324-3p, mmu-miR-451a, mmu-miR-34b-5p, mmu-miR-7b-5p, mmu-miR-24-3p, mmu-miR-26a-5p, mmu-miR-19b-3p, mmu-miR-541-5p, mmu-miR-301b-3p, mmu-miR-362-5p, mmu-miR-758-3p, mmu-miR-425-5p, mmu-miR-15a-5p
